Organism: Homo sapiens
Source: ChEA3, ARCHS4 co-expression library
Content: the 300 genes whose expression follows the factor's most closely across public RNA-seq samples

Co-expressed genes (300):
TCF7 SLF1 IKZF1 ETS1 ZAP70 CD3E CD28 CD1E CARMIL2 CD247 CD7 FCMR TMC8 ARHGAP45 ARHGEF1 GIMAP1-GIMAP5 CD1B ITK SUN2 AKNA TRBC2 MR1 TRBV6-6 WIPF1 RASGRP2
IL7R GIMAP6 TBC1D10C EVL PTPRC CYTH1 ARHGAP30 LAT RASAL3 FYB1 LIMD2 GVINP1 IL16 P2RY8 RASSF5 CORO1A CCND3 BCL11B ACAP1 CCDC88C GIMAP4 RBL2 RASGRP1 PIK3CD CD6
NLRC3 LBH GRK2 GIMAP5 CD5 TRAF3IP3 SEMA4D RAG1 S1PR4 KLF13 TRAC CARD11 CYTIP NOP53 RASA3 KLF2 CHMP7 DEF6 TRBC1 JADE2 RAC2 DOCK2 TPT1 GIMAP1 GRK6
RCSD1 FGD3 ITGAL ITGA4 STAT5B FAM78A HCLS1 GPR174 TRAT1 STK4 RAB43 CSK SELL GIMAP8 CAMK4 SEPTIN1 SPOCK2 SEPTIN6 MLLT6 DOCK8 EEIG1 SLFN5 PSD4 SF1 BTN3A1
LCP2 LCK TMC6 BCL2 PTPRCAP ATP2A3 PITPNM2 PDE7A MBNL1 LCP1 STK10 PCED1B NUP210 CYFIP2 USP20 LDLRAP1 SASH3 PIK3IP1 RPL7P52 GPSM3 GRAP ARHGAP4 CDKN1B SEPTIN9 FMNL1
BTN3A3 ATM WDR82 SH2D1A RHOH DENND1C PBXIP1 RIPOR2 CD27 MTCO1P56 ZNF766 NLRC5 PGGHG TMEM204 ERAP2 HAPLN3 PASK HLA-A DENND2D MSL3 DGKA UBASH3A TLE5 HLA-B NECAP2
PPP6R1 CCR7 MYO1G TRBV20-1 IL2RG RCAN3 PLCG1 SMAP2 TXNIP ISY1-RAB43 DOCK10 SLC7A6 ITPKB P2RY10 FLI1 GIMAP7 CD8B TRANK1 CCR9 RAG2 SPTLC1P1 MGAT4A TMEM131L RNF44 LBR
NFATC3 RRP1B TMEM63A SPN KRT73 CD48 WAS PAG1 FAM53B HLA-E TFDP2 APBB1IP CYLD CD53 ERAP1 SATB1 CD37 FYN OR10R2 PDE3B CXCR4 LRCH4 TRAV1-1 SSH2 HDAC7
MSN ARHGDIB NOTCH1 ATP8B2 STAT6 GIMAP2 ARHGEF3 CDC42SE2 TESPA1 BACH2 ADD3 EVI2B TAP1 MFNG OXNAD1 IKZF2 ARHGAP15 CD3D THEMIS CCR12P PTPN6 SETD1B IL27RA PACS1 EPB41
RGS14 NLRP1 LNPEP ICAM3 SELPLG RPL10 S1PR1 UHRF1 EMB OR10R3P ARHGAP25 SPATA13 CHD3 AAK1 WTAP ADGRE5 XPO6 PIM2 APOL3 KDM2A RASSF3 RNF166 SMCHD1 STK38 TAP2
CCDC88B ATP11B RBM38 LRRC8C INPP4A PRKCH CDC25B MOB3A CCDC69 MAP3K1 SIGIRR TATDN2 KAT6A SIT1 KRT72 HDAC1 CD96 TRABD2A GMIP EML3 LSP1 IL10RA EDEM1 ARHGEF18 TNFRSF14
LIME1 HIVEP2 FOXP3 MYO7B PPP1R18 ARHGEF6 R3HDM4 FAM107B IL4R ELK4 GZMM ABCA7 HDAC4 ELF1 FNBP1 NCKAP1L SIPA1 MAP4K1 DOCK11 ARRB2 CDC42SE1 TAGAP KIF21B GMFG PARVG

Transcription factor: LEF1 (lymphoid enhancer binding factor 1)
